# Peritoneal Neoplasms

Organism: Rattus norvegicus
Source: Rat Genome Database disease ontology annotations
Evidence codes: ISO sequence orthology

Tumors or cancer of the PERITONEUM.

Genes annotated directly (10):
- Calb2 (calbindin 2): ISO from CTD PMID:22784439
- Ctnnb1 (catenin beta 1): ISO from CTD PMID:22784439
- Igf2bp3 (insulin-like growth factor 2 mRNA binding protein 3): ISO from CTD PMID:23621518
- Mcam (melanoma cell adhesion molecule): ISO from CTD PMID:22784439
- Mlana (melan-A): ISO from CTD PMID:22784439
- Muc1 (mucin 1, cell surface associated): ISO from CTD PMID:22784439
- Pdpn (podoplanin): ISO from CTD PMID:22784439
- Slc2a1 (solute carrier family 2 member 1): ISO from CTD PMID:22784439
- Vim (vimentin): ISO from CTD PMID:22784439
- Wt1 (WT1 transcription factor): ISO from CTD PMID:22784439

Further genes annotated to more specific terms (9):
- Bap1 (BRCA1 associated deubiquitinase 1)
- Cebpb (CCAAT/enhancer binding protein beta)
- Gp1ba (glycoprotein Ib platelet subunit alpha)
- Lats1 (large tumor suppressor kinase 1)
- Lats2 (large tumor suppressor kinase 2)
- Mecom (MDS1 and EVI1 complex locus)
- Mlh1 (mutL homolog 1)
- Prg2 (proteoglycan 2, pro eosinophil major basic protein)
- Traf7 (TNF receptor associated factor 7)

Identifier: DOID:9001834
Synonyms: peritoneal neoplasm
Parent terms: is a Abdominal Neoplasms; is a Digestive System Neoplasms; is a Peritoneal Diseases
Child terms with annotated genes: peritoneum cancer (9)
